# IKZF3 (IKAROS family zinc finger 3)

Organism: Homo sapiens
Source: ChIP-Atlas target genes
Method: ChIP-seq peaks within 1 kb of the transcription start site, averaged over public experiments; at most 1,000 genes are listed

Genes ranked by mean peak score (1000):
PA2G4, INTS9, HMBOX1, RIMOC1, DGCR8, ZNF524, FIZ1, POLR3E, TPR, ODR4, POLK, CERT1, TLE1, ZNF226, EMSY, CDC50A, GIPC1, POLR3F, DZANK1, ZNF225, RIC8B, WDR74, CCDC107, PARP2, PSPH,
CCT6A, HIBCH, TPM3, PRKCSH, ODAD3, FAN1, ZNF181, VRK1, PAK4, HSPA1B, ATAD2, PRRT2, INTS12, GSTCD, GNB2, RPS19, PKN2, KIF20A, BRD8, RPL22, ETS2, MSL2, ERCC6L2, ZNF223, BRD2,
INTS4, DHX33, FAM86B1, TPD52L2, CTDSPL2, UBR7, GON7, HTRA2, POLR3D, ZSWIM9, LIG1, CTTNBP2NL, PHLPP1, WDFY2, UBR5, SMARCD2, DDI2, BHLHE40, GPR137, RASA1, ZNF235, RRS1, SLC25A32, DCAF13, ZMAT5,
UQCR10, HERC2, SPAG9, ZNF227, UACA, B3GALNT2, RAD52, CHMP5, BAG1, ITGB1, TIPRL, ZMYM1, RELL1, KMT2A, CEP128, TBC1D30, GNS, CDC23, INPP5F, ZNF155, FH, HEATR1, GPX1, DARS1, SLC25A23,
LYRM1, DCUN1D3, ZNF473, VRK3, SLC4A2, CDK5, SLC25A45, PI4KB, GPBP1, E2F6, SNRPD3, GUCD1, DDIT4, PRCC, NUP155, EIF3F, ZNF224, ZMYM6, SRFBP1, CFAP20, TTC21B, RNF19A, SELENOH, MVB12A, ZSCAN20,
POLG, ZFYVE1, RIF1, PPP1R12C, WHR1, DXO, STAT2, PHF23, IQUB, ICE1, ADAM10, HMGN4, YJU2, SPAST, SH2D3C, PRR14, TMED2, MLF2, ORC4, MBD5, TK1, EMC4, TRIB1, ESR2, DDX42,
CCDC47, TBC1D4, ZNF408, ARHGAP1, PDCD4, PRC1, IFRD1, PICALM, NUF2, DNM2, ZNF76, RALGAPB, ZNF687, SREK1, RBBP5, MAPK7, B9D1, MED23, UHRF2, DDX23, BMF, MEN1, TMBIM4, EBF1, ATF3,
SLC24A1, INTS14, ZNF205, CCDC14, ADGRL1, MEF2C, ZNF443, HEATR5B, GPATCH11, ZNF184, ZNF282, DSTYK, VCPIP1, C8orf44-SGK3, NUDT13, SNRPA, ACTMAP, ZNF503, ZNF230, ZBTB4, POLR2A, VKORC1, MEIG1, HEXB, C5orf34,
ABCB10, CD2BP2, SYPL1, PRKCI, ANAPC5, HNRNPH1, NUTF2, CENPT, G6PC3, CUL7, AGFG1, MRI1, PSMA1, FBXO48, APLF, TXNIP, TIMM21, FBXO15, PPP6R1, CRKL, CREM, ZNF799, ZNF286A, ATAD3A, ACVR1,
SALL1, DCLRE1B, AP4B1, WBP1L, DUSP6, HACD2, RBPJ, TSTD2, NCBP1, PIKFYVE, PDF, IFI6, MRPL45, C12orf57, CXXC1, HEXIM1, ANKRD18A, HNRNPLL, MAN2C1, DENND2B, MEX3C, SMG7, ATP2B4, ALS2, PEF1,
SLC30A6, TSC22D4, SLC39A1, MRPL54, APBA3, RSPH3, EIF2S3, PPP2CB, ZNF318, SOWAHC, SEPTIN10, GLDC, PPP1R8, CREB3L4, SEM1, BICD1, ZNF432, INKA2, DDX20, N4BP2, SVOP, CCDC9, MED11, PTCD3, POLR1A,
TMEM33, TMX1, N4BP2L2, ZNF697, ZFP91, RNF5, AGPAT1, C2orf69, IFNAR1, RPL24, NR2C2, TTC13, ACTL6A, TBPL1, MAP3K3, FUT8, TGIF1, MAT2A, TAOK2, KDSR, UBFD1, EARS2, PLAUR, FASTKD1, CDK1,
VCL, LNPEP, UST, EED, RAC1, PIP4K2B, RAPGEF2, WDR82, VPS33B, LARS1, SCNM1, LYSMD1, PSRC1, NUMA1, LRTOMT, TRIM35, PTK2B, TRAPPC9, NAA50, ATP6V1A, HIKESHI, CTR9, FANCL, ELAC2, TEC,
UBOX5, FASTKD5, GTF2H4, SF3A3, CLDN12, INTS13, FGFR1OP2, UCHL5, RO60, BRPF1, PLSCR1, ZBTB37, KDELR2, CDC73, RALY, ZNF428, LMX1B, ZNRF2, COX20, NSUN6, ARL5B, INSC, DMTF1, VPS26A, TRIP6,
TRAPPC8, RTN4, TEX19, CNPY3, RPL27, UTP3, CCDC88A, TOMM20, PPP1R12A, GTPBP3, SRCAP, LOC730183, UPF2, SMNDC1, CCAR2, PPME1, C2CD3, NEK7, DARS2, CENPL, MRPS14, BBLN, C5orf15, SIX5, ASF1A,
TOP2A, IWS1, LPXN, APPBP2, PWWP2A, USP40, TOB1, CTH, MRPL24, INO80, TMEM60, PHTF2, CWF19L1, ATF7-NPFF, ATF7, HNRNPF, PHPT1, MAP4K4, DRG2, VPS45, KPNB1, HNRNPUL1, MTR, SIRT2, NFKBIB,
MTREX, DHX29, SDCBP2, ROM1, EML3, SLC39A3, EBF3, IDH1, RALBP1, PRPF4, HEMK1, CDC26, ZNF791, ZNF490, ZFHX4, FBXW2, TARS1, ARIH1, RPS29, RNF41, RFFL, PHF1, MATR3, TNFRSF11B, COLEC10,
GLRX5, CRLS1, CPN2, FBXO46, ARPP19, NDUFC1, NAA15, SIGLEC15, FAM168A, ZSCAN31, DYNC1I2, RAB30, MIER1, DNAI4, DNAJC21, MCC, MRPL17, ZNF383, RAB4B, POM121, ZDHHC17, PAIP2, BROX, AIDA, ETFDH,
C4orf46, DBNDD2, HNRNPD, STING1, MRPL1, LOC112694756, CAPNS1, TXNL4B, DHX38, TNFAIP2, TIAL1, HSPA9, ZNF326, SOS1, RRAS, IQSEC2, GGA1, GNAQ, CAMK2D, ZNF221, SELENOI, ADGRF3, CIT, GBA1, ATP5F1A,
MAMSTR, MMACHC, CCDC163, CHD3, RAB5A, EFHB, SSBP1, ABI2, TCP1, MRPL18, CSNK1G1, BCL2L2-PABPN1, BCL2L2, ARRDC2, AQR, RPGRIP1L, NSUN4, FTO, POGZ, H4C15, H4C14, H2BC5, H1-4, ZNF668, ZNF646,
COMMD4, QPRT, MRPL38, KCTD3, SNX11, TCF7L2, NOL4L, MFSD6, IPO8, ARMC5, ST7L, CAPZA1, SMIM14, LZTS2, IFT74, PIGL, NVL, NRM, LRP10, ZNF782, AJUBA, SERPINI1, PDCD10, TP53I3, KBTBD2,
TMEM186, PMM2, MTMR4, ARHGEF12, POM121C, VARS2, RAI14, PBK, NFKBIL1, ATP6V1G2, NIP7, KIAA1586, COG8, YBX3, TSSC4, ARRB2, MALT1, WBP4, ELF1, YIPF2, TIMM29, RBFOX2, DAAM1, INTS7, DTL,
CUL3, SPEF2, ITSN1, CRYZL1, SRSF5, KRAS, NTAN1, UBQLN4, LAMTOR2, ALDH7A1, SHLD1, DDX18, NABP2, USP15, RUVBL2, RIPOR3, GYS1, MKRN2, CSTF3, DR1, HLA-DMA, TMEM256, SNRPC, SHF, MGRN1,
BTRC, HNRNPA1, CBX5, ZNF567, PAXBP1, ZNF34, NET1, PMS2, AIMP2, ATXN1, TMEM14C, ZNF684, MAX, POMP, FOXO3B, COMMD3-BMI1, COMMD3, SLC30A5, GATAD1, KBTBD6, ACBD4, SLC39A8, ALDOA, RRM2B, TBCB,
POLR2I, SHKBP1, WDR11, STX16, GGPS1, ARID4B, UBAP2L, HINT2, LTAP1, ANKRD13C, ZNF461, CORO2B, RSF1, AAMDC, SENP7, NCOA2, IL13RA1, MSTO1, CASC3, VSIG10, MLLT6, DYNLRB1, GINS1, GFM1, PLAA,
COMMD6, ZNF576, IRGQ, CILK1, SKIDA1, PIGM, MORC3, TRAPPC10, ADAM17, KLHL20, ZNF114, MAP4K3, NEDD4, N4BP2L1, WASF1, USP53, TBC1D15, CDC40, MAP3K6, SEPTIN9, ASF1B, ZBTB11, SPATA9, RHOBTB3, OPA1,
SH3RF3, MYH9, THAP7, HES1, EFCAB6, SAMTOR, CREBL2, FADS2, SLC25A25, NAIF1, LOC389831, NIBAN3, SH2D4B, ZBED11, PDE4D, STK3, SHOC2, BBIP1, ZNF823, CLIC4, ZNF140, UBN2, AASS, MAP4K1, EIF3K,
NCOA1, WDR24, KDM3A, KICS2, VEZT, PMAIP1, NCOR1, FGD6, YARS2, MICA, EEF2KMT, VPREB1, SP1, PRKDC, MCM4, CALU, PTPN23, FOXD2, ISY1-RAB43, ISY1, DICER1, VCF1, MTNAP1, ZNF302, PLPP5,
SEC14L1, PDE6D, COPS7B, UNK, EIF3L, ANKRD54, DDX41, NFATC4, NID1, PRMT3, ABCC5, ZRANB3, R3HDM1, LPP, RPRD2, ALCAM, MAGI3, LMNB1, IRF9, DDX59, LRP6, CA13, LCORL, SYTL3, DEDD,
PFKL, FDXR, PKM, MRPS28, SACM1L, GPD2, STRN3, AP4S1, ITFG2, FRS2, TNRC18, HMCES, TYW3, CRYZ, SKIC8, ATF6, LY6G5C, SOCS2, PRMT2, CGGBP1, ZNF197, ELOVL5, PTGES3, STX1A, NFATC2IP,
STX12, HSPE1-MOB4, HSPE1, HSPD1, WNK1, ATR, DCAF1, CCDC126, VGLL4, GPR108, PROCR, GLI3, ERBB2, CATSPERG, PTGR2, LGALS2, SLC9D1, DCUN1D2, SELENOM, CRY1, SPATA1, GNG5, WDPCP, SUPT16H, SMG1,
SLFN11, MDH1, GSTO1, DDX3X, NUDT9, DISC1, POLA1, NMI, SSBP2, ZNF136, OIP5, NUSAP1, DRC8, TSR1, SGSM2, BAZ2B, CNOT2, SATB1, VPS26C, TNPO2, GTF3C3, PRDM7, INO80C, TBP, PSMB1,
ZNF585A, H2BC12, H2AC12, THUMPD3, SCYL3, ZKSCAN2, PCF11, TTC9C, SLC39A13, HNRNPUL2, GSN, CUL4B, PTPRG, ANXA4, TXNDC12, METTL23, MAD1L1, JMJD6, BTF3L4, TSEN54, RPS13, CASKIN2, USP6NL, PFKM, COASY,
ATP5MC1, SLC35B4, RPS7, DCUN1D4, MYO5C, ARHGAP25, ACTR3, TMEM272, PCNA, CDS2, LARGE1, BAZ1A, CEP350, JADE1, CCDC90B, VPS4B, DPY19L4, FZD1, YARS1, THAP10, S100PBP, LRRC49, ILF2, AMZ2, LRRC14B,
MCM10, MED26, CNTRL, C5, ZFP64, ZC3H3, SEC62, PSAP, CREB5, SMURF1, FNDC11, CENPM, ZNF703, WTIP, ARB2A, BDKRB2, GAB1, ARK2N, CCDC77, CAMTA1, SYT5, PMVK, NEK6, CCNB1IP1, AKAP11,
KCNS3, CTNNA1, CLNS1A, CASP7, ZNF573, UBE2B, MAPK14, CDKL3, QTRT2, CCDC191, ACAP2, ZNF566, TSC22D1, MSANTD2, TUBA1C, TBC1D22A, PLCB4, DNAJC14, AMMECR1L, GABBR1, EPM2A, MYBPC2, HTATSF1, PPFIBP1, CYBA,
EBPL, ZNF544, SMC3, SAR1A, CTBP2, AAAS, PPP3CB, ZFP14, SS18, ASXL1, ZNF787, TBC1D9, TPX2, NEK2, LRIG1, IGF2BP1, EGR1, TRIM28, THAP1, H3-3A, SPRED1, SH3D19, SF1, FBH1, ANKRD16,
DLG3, RPN2, MROH8, INTS5, MAP2K7, NOPCHAP1, RNF43, KBTBD7, IL6ST, DHX8, SLC30A7, ATE1, TM9SF2, EIF2AK3, BLVRB, BAZ2A, STARD10, NUCB1, GLYATL1, AIFM2, NUDT12, ZNF165, SECISBP2, METTL8, DCAF17,
CCAR1, C3orf38, TRAF4, PAPOLA, TOP2B, CDC42BPB, PSMD11, CCPG1, PIERCE2, POLI, MTRF1L, MARK1, GOLPH3L, RNPEP, CTNND1, FLOT1, BRIX1, AP1S1, MBD6, KDM5A, CAAP1, TICRR, DMAC2, ANKRD26, TMEM263,
RUSC1, RBM34, CABP1, UTP4, SYS1, LIN54, DERPC, CHTF8, CD248, ZNF260, CFLAR, TRMT61A, EXOSC10, CDC7, ANO6, TXNDC11, TEN1, ARL6IP5, ACOX1, HILPDA, WIPF2, NFAT5, ZZZ3, ZNF256, HDAC7
